LINC01510
Homo sapiens, Enrichr library lncHUB lncRNA Co-Expression

Set type: genes whose expression correlates most with the named gene across public RNA-seq samples
Resource: https://amp.pharm.mssm.edu/lnchub/

Genes (100):
- ABHD14A-ACY1 (ABHD14A-ACY1 readthrough)
- ACADM (acyl-CoA dehydrogenase medium chain)
- ACAT1 (acetyl-CoA acetyltransferase 1)
- ACMSD (aminocarboxymuconate semialdehyde decarboxylase)
- ACSM2A (acyl-CoA synthetase medium chain family member 2A)
- ACSM2B (acyl-CoA synthetase medium chain family member 2B)
- ACY1 (aminoacylase 1)
- AGMAT (agmatinase (putative))
- AGXT2 (alanine--glyoxylate aminotransferase 2)
- AK4 (adenylate kinase 4)
- ALDH6A1 (aldehyde dehydrogenase 6 family member A1)
- AMN (amnion associated transmembrane protein)
- ARHGAP24 (Rho GTPase activating protein 24)
- AXDND1 (axonemal dynein light chain domain containing 1)
- BBOX1 (gamma-butyrobetaine hydroxylase 1)
- BDH2 (3-hydroxybutyrate dehydrogenase 2)
- BHMT (betaine--homocysteine S-methyltransferase)
- BHMT2 (betaine--homocysteine S-methyltransferase 2)
- BKGD (beta-keto-L-gulonate decarboxylase)
- CCDC198 (coiled-coil domain containing 198)
- CHDH (choline dehydrogenase)
- CLCN5 (Cl-/H+ antiporter 5)
- CLTRN (collectrin, amino acid transport regulator)
- CMBL (carboxymethylenebutenolidase homolog)
- CRYL1 (crystallin lambda 1)
- CRYZ (crystallin zeta)
- CTXN3 (cortexin 3)
- CUBN (cubilin)
- CYS1 (cystin 1)
- DHDH (dihydrodiol dehydrogenase)
- DMGDH (dimethylglycine dehydrogenase)
- EMX1 (empty spiracles homeobox 1)
- FAHD1 (FAH domain containing oxaloacetate decarboxylase 1)
- FAM151A (family with sequence similarity 151 member A)
- FMO1 (flavin containing dimethylaniline monoxygenase 1)
- FXYD2 (FXYD domain containing ion transport regulator 2)
- FXYD6-FXYD2 (FXYD6-FXYD2 readthrough)
- GALNT11 (polypeptide N-acetylgalactosaminyltransferase 11)
- GATM (glycine amidinotransferase)
- GIPC2 (GIPC PDZ domain containing family member 2)
- GLYAT (glycine-N-acyltransferase)
- GLYATL1 (glycine-N-acyltransferase like 1)
- HAO2 (hydroxyacid oxidase 2)
- HOGA1 (4-hydroxy-2-oxoglutarate aldolase 1)
- IMPA2 (inositol monophosphatase 2)
- KCNJ15 (potassium inwardly rectifying channel subfamily J member 15)
- KIAA1191 (KIAA1191)
- KL (klotho)
- LRRC19 (leucine rich repeat containing 19)
- MIOX (myo-inositol oxygenase)
- MSRA (methionine sulfoxide reductase A)
- MYOM3 (myomesin 3)
- NAT8 (N-acetyltransferase 8 (putative))
- NHERF4 (NHERF family PDZ scaffold protein 4)
- NIT2 (nitrilase family member 2)
- NOX4 (NADPH oxidase 4)
- NPHS2 (NPHS2 stomatin family member, podocin)
- OGDHL (oxoglutarate dehydrogenase L)
- PBLD (phenazine biosynthesis like protein domain containing)
- PCK1 (phosphoenolpyruvate carboxykinase 1)
- PDZK1 (PDZ domain containing 1)
- PDZK1IP1 (PDZK1 interacting protein 1)
- PEPD (peptidase D)
- PREPL (prolyl endopeptidase like)
- PTH1R (parathyroid hormone 1 receptor)
- RAB11FIP3 (RAB11 family interacting protein 3)
- RBP5 (retinol binding protein 5)
- RNF212B (ring finger protein 212B)
- SHMT1 (serine hydroxymethyltransferase 1)
- SLC13A1 (solute carrier family 13 member 1)
- SLC13A3 (solute carrier family 13 member 3)
- SLC16A12 (solute carrier family 16 member 12)
- SLC16A4 (solute carrier family 16 member 4)
- SLC16A9 (solute carrier family 16 member 9)
- SLC17A1 (solute carrier family 17 member 1)
- SLC22A11 (solute carrier family 22 member 11)
- SLC22A12 (solute carrier family 22 member 12)
- SLC22A13 (solute carrier family 22 member 13)
- SLC22A2 (solute carrier family 22 member 2)
- SLC22A24 (solute carrier family 22 member 24)
- SLC22A6 (solute carrier family 22 member 6)
- SLC22A8 (solute carrier family 22 member 8)
- SLC2A9 (solute carrier family 2 member 9)
- SLC34A1 (solute carrier family 34 member 1)
- SLC34A3 (solute carrier family 34 member 3)
- SLC36A2 (solute carrier family 36 member 2)
- SLC3A1 (solute carrier family 3 member 1)
- SLC47A1 (solute carrier family 47 member 1)
- SLC5A12 (solute carrier family 5 member 12)
- SLC6A13 (solute carrier family 6 member 13)
- SLC7A13 (solute carrier family 7 member 13)
- SLC7A9 (solute carrier family 7 member 9)
- SMIM24 (small integral membrane protein 24)
- SMTNL2 (smoothelin like 2)
- SUCLG1 (succinate-CoA ligase GDP/ADP-forming subunit alpha)
- TINAG (tubulointerstitial nephritis antigen)
- TMEM174 (transmembrane protein 174)
- TMEM207 (transmembrane protein 207)
- UGT2B7 (UDP glucuronosyltransferase family 2 member B7)
- WDR72 (WD repeat domain 72)
